# BRD4-N (BRD4)

Organism: Homo sapiens
Source: Harmonizome dataset NURSA Protein Complexes
Set type: protein complex
Association: protein-protein complex associations by identification of protein in complex recovered using IP-MS
Measurement: protein complex by immuno-precipitation followed by mass spectrometry

Genes (160):
ACTB, ACTL6A, AHNAK, ARHGAP17, ATAD5, ATXN2L, BAG6, BICRA, BRD3, BRD4, C4A, CAPRIN1, CCAR2, CCNT1, CDK9, CEP20, CYP2W1, DCD, DDX21, DDX39A, DDX5, DSP, EEF1A1, EHMT2, EML4,
ERH, EXOSC10, EXOSC3, EXOSC9, FHL3, FLNA, G3BP2, GAPDH, GPATCH4, H1-2, H2AC12, H2BC13, H4C1, HCFC1, HDAC1, HNRNPH1, HNRNPU, HP1BP3, HSP90AB1, HSPA1A, HSPA1L, HSPA5, HSPA6, HSPA8, HSPB1,
HSPD1, INO80, INO80B, INO80E, INTS1, KDM1B, LMNA, LOC645321, MAD1L1, MAD2L2, MAP1S, MAP4, MED30, MIDEAS, MKI67, MPRIP, MT3, MTA2, MYL12B, NACC1, NFRKB, NSD2, NSD3, NUCLEOLIN, NUMA1,
PAICS, PBRM1, PCBP1, PCBP2, POLDIP3, POLQ, PRKDC, PRPF19, PRPF40A, PRRC2C, PWWP2B, QKI, RAI14, RBBP4, RBM25, RBM39, RCN1, RFC2, RFC3, RFC4, RFC5, RFX3, RPL11, RPL12, RPL13,
RPL23A, RPL27, RPL31, RPL7, RPL7A, RPL8, RPLP2, RPS12, RPS13, RPS14, RPS15A, RPS16, RPS18, RPS19, RPS2, RPS23, RPS25, RPS3, RPS3A, RPS4Y1, RPS5, RPS7, RPS8, RUVBL1, RUVBL2,
SEC13, SEC14L2, SEC31A, SIPA1, SMARCA2, SMARCA4, SMARCC1, SMARCC2, SMARCD1, SMARCE1, SRP9, SS18, SYNCRIP, TAF6, TBC1D4, TCOF1, TFPT, TMPO, TOP2A, TOP2B, TPR, TRIM21, TRIOBP, TUBA1C, TUBB,
TUBB4B, UACA, UCHL5, USP10, XRCC6, YWHAE, ZBTB9, ZMYND8, ZNF592, ZNF687
